GO Molecular Function Annotations
Organism: Homo sapiens
Source: Harmonizome
curated annotations of genes with molecular functions

## saccharopine dehydrogenase (nadp+, l-lysine-forming) activity
Catalysis of the reaction: L-saccharopine + H(2)O + NADP(+) = 2-oxoglutarate + L-lysine + H(+) + NADPH. (Gene Ontology, GO_0047130)
Genes: AASS

## l-alanine:2-oxoglutarate aminotransferase activity
Catalysis of the reaction: 2-oxoglutarate + L-alanine = L-glutamate + pyruvate. (Gene Ontology, GO_0004021)
Genes: GPT, GPT2

## potassium:chloride symporter activity
Catalysis of the transfer of a solute or solutes from one side of a membrane to the other according to the reaction: K+(out) + Cl-(out) = K+(in) + Cl-(in). (Gene Ontology, GO_0015379)
Genes: SLC12A4, SLC12A5, SLC12A6, SLC12A7

## l-tyrosine:2-oxoglutarate aminotransferase activity
Catalysis of the reaction: L-tyrosine + 2-oxoglutarate = 4-hydroxyphenylpyruvate + L-glutamate. (Gene Ontology, GO_0004838)
Genes: TAT

## mrna (2'-o-methyladenosine-n6-)-methyltransferase activity
Catalysis of the reaction: S-adenosyl-L-methionine + m(7)G(5')pppAm = S-adenosyl-L-homocysteine + m(7)G(5')pppm(6)Am. (Gene Ontology, GO_0016422)
Genes: METTL14, METTL3

## procollagen glucosyltransferase activity
Catalysis of the reaction: UDP-glucose + 5-(D-galactosyloxy)-L-lysine-procollagen = UDP + 1,2-D-glucosyl-5-D-(galactosyloxy)-L-lysine-procollagen. (Gene Ontology, GO_0033823)
Genes: PLOD3

## isocitrate dehydrogenase (nad+) activity
Catalysis of the reaction: isocitrate + NAD+ = 2-oxoglutarate + CO2 + NADH + H+. (Gene Ontology, GO_0004449)
Genes: IDH3A, IDH3B, IDH3G

## oxoglutarate dehydrogenase (nad+) activity
Catalysis of the reaction: 2-oxoglutarate + CoA + NAD+ = succinyl-CoA + CO2 + NADH. (Gene Ontology, GO_0034602)
Genes: OGDH

## glutamic-type peptidase activity
Catalysis of the hydrolysis of peptide bonds in a polypeptide chain by a mechanism involving a glutamate/glutamine catalytic dyad. (Gene Ontology, GO_0070002)
Genes: ASTL

## 1-pyrroline-5-carboxylate dehydrogenase activity
Catalysis of the reaction: 1-pyrroline-5-carboxylate + NAD+ + H2O = L-glutamate + NADH + H(+). (Gene Ontology, GO_0003842)
Genes: ALDH4A1

## dehydroascorbic acid transporter activity
Enables the directed movement of dehydroascorbate, 5-(1,2-dihydroxyethyl)furan-2,3,4(5H)-trione, into, out of or within a cell, or between cells, by means of some agent such as a transporter or pore. (Gene Ontology, GO_0033300)
Genes: SLC23A1, SLC2A1, SLC2A2

## formate efflux transmembrane transporter activity
Catalysis of the transfer of formate from the inside of the cell to the outside of the cell across a membrane. (Gene Ontology, GO_0015660)
Genes: SLC26A6

## benzaldehyde dehydrogenase (nad+) activity
Catalysis of the reaction: benzaldehyde + NAD+ + H2O = benzoate + NADH + H+. (Gene Ontology, GO_0018479)
Genes: ALDH1A1, ALDH3A1

## 3-beta-hydroxy-delta5-steroid dehydrogenase activity
Catalysis of the reaction: a 3-beta-hydroxy-delta(5)-steroid + NAD+ = a 3-oxo-delta(5)-steroid + NADH + H(+). (Gene Ontology, GO_0003854)
Genes: HSD3B1, HSD3B2, HSD3B7, NSDHL, SDR42E1

## kynurenine-oxoglutarate transaminase activity
Catalysis of the reaction: L-kynurenine + 2-oxoglutarate = 4-(2-aminophenyl)-2,4-dioxobutanoate + L-glutamate. (Gene Ontology, GO_0016212)
Genes: AADAT, KYAT1, KYAT3, GOT2

## cysteine-type exopeptidase activity
Catalysis of the hydrolysis of C- or N-terminal peptide bonds in a polypeptide chain by a mechanism in which the sulfhydryl group of a cysteine residue at the active center acts as a nucleophile. (Gene Ontology, GO_0070004)
Genes: CTSV

## succinate-semialdehyde dehydrogenase (nad+) activity
Catalysis of the reaction: succinate semialdehyde + NAD+ + H2O = succinate + NADH + H+. (Gene Ontology, GO_0004777)
Genes: ALDH5A1

## 15-hydroxyprostaglandin dehydrogenase (nad+) activity
Catalysis of the reaction: (5Z,13E)-(15S)-11-alpha,15-dihydroxy-9-oxoprost-13-enoate + NAD+ = (5Z,13E)-11-alpha-hydroxy-9,15-dioxoprost-13-enoate + NADH + H+. (Gene Ontology, GO_0016404)
Genes: ABCC4, HPGD

## glucose 1-dehydrogenase [nad(p)] activity
Genes: H6PD

## 15-hydroxyprostaglandin-d dehydrogenase (nadp+) activity
Catalysis of the reaction: NADP+ + (5Z,13E)-(15S)-9-alpha,15-dihydroxy-11-oxoprosta-5,13-dienoate = NADPH + H+ + (5Z,13E)-9-alpha-hydroxy-11,15-dioxoprosta-5,13-dienoate. (Gene Ontology, GO_0047020)
Genes: AKR1C3

## saccharopine dehydrogenase (nad+, l-glutamate-forming) activity
Catalysis of the reaction: L-saccharopine + H(2)O + NAD(+) = L-glutamate + allysine + H(+) + NADH. (Gene Ontology, GO_0047131)
Genes: AASS

## lactate transmembrane transporter activity
Catalysis of the transfer of lactate from one side of the membrane to the other. Lactate is 2-hydroxypropanoate, CH3-CHOH-COOH; L(+)-lactate is formed by anaerobic glycolysis in animal tissues, and DL-lactate is found in sour milk, molasses and certain fruit juices. (Gene Ontology, GO_0015129)
Genes: SLC16A1, SLC16A12, SLC16A3, SLC16A5, SLC16A7, SLC16A8

## oxidoreductase activity, acting on a sulfur group of donors, quinone or similar compound as acceptor
Catalysis of an oxidation-reduction (redox) reaction in which a sulfur-containing group acts as a hydrogen or electron donor and reduces quinone or a related compound. (Gene Ontology, GO_0016672)
Genes: GSTO1, GSTO2, SQOR

## dna (cytosine-5-)-methyltransferase activity, acting on cpg substrates
Catalysis of the reaction: S-adenosyl-L-methionine + CpG (in DNA) = S-adenosyl-L-homocysteine + 5-MeCpG (in DNA). (Gene Ontology, GO_0051718)
Genes: DNMT3A, DNMT3B

## map kinase kinase kinase kinase activity
Catalysis of the phosphorylation of serine and threonine residues in a mitogen-activated protein kinase kinase kinase (MAPKKK), resulting in activation of MAPKKK. MAPKKK signaling pathways relay, amplify and integrate signals from the plasma membrane to the nucleus in response to a diverse range of extracellular stimuli. (Gene Ontology, GO_0008349)
Genes: MAP4K1

## 17-alpha,20-alpha-dihydroxypregn-4-en-3-one dehydrogenase activity
Catalysis of the reaction: NAD(P)+ + 17-alpha,20-alpha-dihydroxypregn-4-en-3-one = NAD(P)H + H+ + 17-alpha-hydroxyprogesterone. (Gene Ontology, GO_0047006)
Genes: AKR1C1, HSD17B2

## type 3 melanocortin receptor binding
Interacting selectively and non-covalently with a type 3 melanocortin receptor. (Gene Ontology, GO_0031781)
Genes: ASIP, MRAP, MRAP2, POMC

## phospho-n-acetylmuramoyl-pentapeptide-transferase activity
Catalysis of the reaction: UDP-N-acetylmuramoyl-L-alanyl-D-glutamyl-L-lysyl-D-alanyl-D-alanine + undecaprenyl phosphate = UMP + N-acetylmuramoyl-L-alanyl-D-glutamyl-L-lysyl-D-alanyl-D-alanine-diphosphoundecaprenol. (Gene Ontology, GO_0008963)
Genes: DPAGT1

## chemokine receptor antagonist activity
Interacts with chemokine receptors to reduce the action of a chemokine. (Gene Ontology, GO_0046817)
Genes: CCL5

## inositol-1,3,4-trisphosphate 6-kinase activity
Catalysis of the reaction: 1D-myo-inositol 1,3,4-trisphosphate + ATP = 1D-myo-inositol 1,3,4,6-tetrakisphosphate + ADP + 2 H(+). (Gene Ontology, GO_0052725)
Genes: ITPK1

